GO term: AIM2 inflammasome complex assembly
Species: Homo sapiens
Database: Gene Ontology annotations
Description: The aggregation, arrangement and bonding together of a set of components to form the AIM2 inflammasome complex.
Identifier: GO:0140970
Parent terms: is a protein-containing complex assembly
Aspect: biological process
Evidence codes: IDA direct assay; IEA electronic annotation

Genes annotated directly (2):
- AIM2 (absent in melanoma 2): involved in, IDA PMID:19158676; IDA PMID:19158679; IDA PMID:23530044; IDA PMID:26197926; 4 more
- CASP1 (caspase 1): involved in, IDA PMID:19158675
